# autosomal recessive progressive external ophthalmoplegia with mitochondrial DNA deletions 2

Organism: Rattus norvegicus
Source: Rat Genome Database disease ontology annotations
Evidence codes: ISO sequence orthology

A chronic progressive external ophthalmoplegia characterized by adult onset of progressive external ophthalmoplegia, exercise intolerance, muscle weakness, and signs and symptoms of spinocerebellar ataxia that has material basis in homozygous or compound heterozygous mutation in the RNASEH1 gene on chromosome 2p25.3.

Genes annotated directly (1):
- Rnaseh1 (ribonuclease H1): ISO from OMIM; ISO from ClinVar PMID:25741868

Identifier: DOID:0111515
Synonyms: adult-onset chronic progressive external ophthalmoplegia with mitochondrial myopathy; adult-onset CPEO with mitochondrial myopathy; autosomal recessive progressive external ophthalmoplegia 2; PEOB2; RNASEH1-RELATED CONDITION
Parent terms: is a Progressive External Ophthalmoplegia with Mitochondrial DNA Deletions, Autosomal Recessive
